phospholipase C/protein kinase C signal transduction
Rattus norvegicus, Gene Ontology annotations

An intracellular signaling cassette that starts with activation of phospholipase C (PLC) activity and ends with the activation of protein kinase C (PKC). PLC produces inositol 1,4,5-trisphosphate (IP3) and diacylglycerol (DAG). IP3 regulates the opening of calcium channels in intracellular calcium store, leading to the release of calcium into the cytosol. Calcium and DAG activate protein kinase C (PKC), which in turn activates downstream effectors. This cassette is often part of the phospholipase C-activating G protein-coupled receptor signaling pathway.

Identifier: GO:0141212
Synonyms: PLC/PKC signaling; PLC/PKC/PKD signaling
Parent terms: is a intracellular signaling cassette
Aspect: biological process
Evidence codes: IEA electronic annotation; IMP mutant phenotype; ISO sequence orthology

Genes annotated directly (6):
- Csrp3 (cysteine and glycine rich protein 3): acts upstream of or within, ISO
- Prkch (protein kinase C, eta): involved in, IMP PMID:9677361
- Plcd1 (phospholipase C, delta 1): involved in, ISO
- Dgkh (diacylglycerol kinase, eta): involved in, IEA; ISO
- Ankrd1 (ankyrin repeat domain 1): acts upstream of or within, ISO
- Prkcd (protein kinase C, delta): involved in, ISO
